Organism: Homo sapiens
Source: miEAA, miRTarBase mature

microRNAs (3):
hsa-miR-10a-5p, hsa-miR-29b-3p, hsa-miR-29a-3p

microRNA set: TGFB3
